Relations of Homo sapiens TMC6 in curated interaction databases, through Pathway Commons

TMC6 interacts with B4GAT1 (BioGRID) [PMID 33961781]; C3orf52 (BioGRID) [PMID 33961781]; CBARP (IntAct/BioGRID) [PMID 28514442, 33961781]; CCR9 (IntAct/BioGRID) [PMID 28298427]; CLEC14A (BioGRID) [PMID 33961781]; DDX39A (BioGRID) [PMID 32393512]; DNMT1 (BioGRID) [PMID 30938030]; FASLG (BioGRID) [PMID 33961781]; GP5 (BioGRID) [PMID 33961781]; GP9 (BioGRID) [PMID 33961781]; GPR182 (BioGRID) [PMID 33961781]; HNRNPL (BioGRID) [PMID 28611215]; HSP90B1 (IntAct/BioGRID) [PMID 30021884]; HSPA5 (IntAct/BioGRID) [PMID 30021884]; JPH3 (IntAct) [PMID 32814053]; KCNE3 (BioGRID) [PMID 33961781]; LRRC8E (BioGRID) [PMID 33961781]; OR1D4 (BioGRID) [PMID 33961781]; PCDHB3 (BioGRID) [PMID 33961781]; PECAM1 (IntAct) [PMID 32814053]; PIGH (BioGRID) [PMID 33961781]; PXK (IntAct/BioGRID) [PMID 28514442, 33961781]; RIGI (BioGRID) [PMID 32513696]; SGCA (BioGRID) [PMID 33961781]; THEM6 (BioGRID) [PMID 33961781].
TMC6 interacts with TOP3B (BioGRID) [PMID 35748872]; TRDMT1 (BioGRID) [PMID 30938030]; TSPAN15 (BioGRID) [PMID 33961781]; TTYH1 (BioGRID) [PMID 33961781]; VIM (IntAct) [PMID 32814053]; ZBTB2 (IntAct/BioGRID) [PMID 32296183]; ZDHHC12 (BioGRID) [PMID 33961781]; ZDHHC17 (IntAct/BioGRID) [PMID 24705354].